microRNA set: NSMCE1
Species: Homo sapiens
Database: miEAA, NPInter mature

microRNAs (5):
hsa-miR-216a-3p, hsa-miR-27b-3p, hsa-miR-3681-3p, hsa-miR-376c-3p, hsa-miR-409-5p
